Organism: Homo sapiens
Source: SignatureDB (Staudt laboratory)

Genes (37):
AMPD1, B3GNT1, C11orf24, CANX, CASP3, CCNC, CDK6, CDKN1B, CFLAR, DDR2, DENND2C, DUSP5, E2F5, ELL2, FBXO16, GFPT1, IRF4, ISG20, ITGB7, MAN2A1, MYC, NFIL3, P4HA1, PAM, PHKA1, PIM2, PRDM1, SCD, SLAMF7, SLC37A4, SQLE, STAG2, SUB1, TNFAIP3, TNFRSF17, TUFT1, UAP1

Gene list: IRF4 MYELOMA INDUCED DIRECT
